Organism: Homo sapiens
Source: Harmonizome dataset HPO Gene-Disease Associations
Set type: phenotype
Association: gene-phenotype associations by mapping disease genes to disease phenotypes
Measurement: association by data aggregation

Genes (20):
- ANO5 (anoctamin 5)
- CAPN3 (calpain 3)
- DOK7 (docking protein 7)
- DYNC1H1 (dynein cytoplasmic 1 heavy chain 1)
- FKRP (fukutin related protein)
- FUS (FUS DNA/RNA binding protein)
- GFPT1 (glutamine--fructose-6-phosphate transaminase 1)
- HNRNPDL (heterogeneous nuclear ribonucleoprotein D like)
- MGME1 (mitochondrial genome maintenance exonuclease 1)
- SGCB (sarcoglycan beta)
- SGCD (sarcoglycan delta)
- SMN1 (survival of motor neuron 1, telomeric)
- SYNE1 (spectrin repeat containing nuclear envelope protein 1)
- SYNE2 (spectrin repeat containing nuclear envelope protein 2)
- TCAP (titin-cap)
- TFG (trafficking from ER to golgi regulator)
- TMEM43 (transmembrane protein 43)
- TNNT1 (troponin T1, slow skeletal type)
- TNXB (tenascin XB)
- TRPV4 (transient receptor potential cation channel subfamily V member 4)

Gene list: proximal amyotrophy
Amyotrophy (muscular atrophy) affecting the proximal musculature. (Human Phenotype Ontology, HP_0007126)
Link: http://compbio.charite.de/hpoweb/showterm?id=HP:0007126
